Relations of Homo sapiens MIR326 in curated interaction databases, through Pathway Commons

MIR326 interacts with RIGI (BioGRID) [PMID 32513696].